MYC (Homo sapiens): relations recorded in curated interaction databases (part 4 of 6)

MYC interacts with MYO18A (IntAct/BioGRID) [PMID 21150319, 35013218]; MYO19 (BioGRID) [PMID 29467282]; MYO1B (IntAct/BioGRID) [PMID 17353931, 29467282, 35013218, 36424410]; MYO1C (BioGRID) [PMID 29467282, 35013218, 36424410]; MYO1D (IntAct/BioGRID) [PMID 21150319, 35013218]; MYO1E (BioGRID) [PMID 35013218]; MYO5A (IntAct/BioGRID) [PMID 17353931, 29467282, 35013218]; MYO5C (IntAct/BioGRID) [PMID 17314511]; MYO6 (BioGRID) [PMID 29467282, 35013218]; MYO9A (IntAct/BioGRID) [PMID 17314511, 29467282]; MYO9B (IntAct/BioGRID) [PMID 17314511, 29467282]; MYZAP (BioGRID) [PMID 35013218]; MZT2B (IntAct/BioGRID) [PMID 21150319]; N4BP1 (BioGRID) [PMID 30415952]; NAA15 (BioGRID) [PMID 29467282]; NAA35 (BioGRID) [PMID 29467282]; NAA50 (BioGRID) [PMID 29467282]; NAB2 (BIND) [PMID 12857727]; NABP2 (IntAct/BioGRID) [PMID 21150319]; NACA (BIND/BioGRID) [PMID 12808131, 29467282, 35013218]; NACC1 (BioGRID) [PMID 36424410]; NAGA (BIND) [PMID 12808131]; NAGPA (BIND) [PMID 12808131]; NAIP (IntAct) [PMID 21150319]; NAMPT (BioGRID) [PMID 29467282, 35013218].
MYC interacts with NANS (BioGRID) [PMID 29467282]; NAP1L1 (IntAct/BioGRID) [PMID 20195357, 29467282, 35013218, 36424410]; NARS1 (BioGRID) [PMID 29467282]; NASP (BioGRID) [PMID 36424410]; NAT10 (BioGRID) [PMID 29467282, 30415952, 35013218, 36424410, 36708875]; NAV2 (IntAct) [PMID 21150319]; NAV3 (IntAct) [PMID 21150319]; NBR1 (BIND) [PMID 12808131]; NCAM1 (BIND/BioGRID) [PMID 15856024, 35013218]; NCAPD2 (BioGRID) [PMID 29467282]; NCAPD3 (IntAct) [PMID 17353931]; NCAPG (BIND/BioGRID) [PMID 12808131, 29467282]; NCAPG2 (IntAct/BioGRID) [PMID 17353931, 29467282]; NCAPH (BioGRID) [PMID 29467282]; NCBP1 (BIND/BioGRID) [PMID 12808131, 35013218]; NCBP2 (BIND/IntAct/BioGRID) [PMID 12808131, 26496610, 35013218]; NCCRP1 (BioGRID) [PMID 29467282]; NCKAP1 (BioGRID) [PMID 29467282]; NCL (BIND/IntAct/BioGRID) [PMID 12808131, 15674325, 17314511, 29467282, 30415952, 35013218 and 1 more]; NCOA3 (BIND/BioGRID) [PMID 15808510, 32140074]; NCOA5 (BioGRID) [PMID 36424410]; NCOR1 (IntAct) [PMID 21150319]; NCOR2 (BIND/IntAct/BioGRID) [PMID 12857727, 21150319, 29467282, 36424410]; NDC1 (BioGRID) [PMID 36424410]; NDC80 (BIND) [PMID 15856024].
MYC interacts with NDN (BioGRID) [PMID 35013218]; NDRG1 (BioGRID) [PMID 12962147, 28456659]; NDUFA1 (BIND) [PMID 12808131]; NDUFA2 (BIND/BioGRID) [PMID 12808131, 35013218]; NDUFA5 (IntAct/BioGRID) [PMID 17314511, 35013218]; NDUFA6 (BIND) [PMID 12808131]; NDUFA8 (IntAct/BioGRID) [PMID 17314511, 35013218]; NDUFA9 (BioGRID) [PMID 29467282, 36424410]; NDUFAB1 (BioGRID) [PMID 35013218]; NDUFAF3 (IntAct/BioGRID) [PMID 21150319]; NDUFB2 (BIND) [PMID 12808131]; NDUFB3 (BIND) [PMID 12808131]; NDUFB4 (BIND/BioGRID) [PMID 12808131, 29467282]; NDUFB5 (BIND) [PMID 12808131]; NDUFB6 (BIND) [PMID 12808131]; NDUFS1 (BIND/IntAct/BioGRID) [PMID 12808131, 17314511, 29467282]; NDUFS2 (IntAct/BioGRID) [PMID 17314511, 21150319]; NDUFS3 (IntAct/BioGRID) [PMID 17314511, 29467282]; NDUFS5 (BioGRID) [PMID 35013218]; NDUFS6 (BIND) [PMID 12808131]; NDUFV1 (BIND) [PMID 12808131]; NECAB2 (IntAct) [PMID 27107014]; NEDD8 (BioGRID) [PMID 35013218]; NEFM (BioGRID) [PMID 35013218]; NEK1 (BioGRID) [PMID 35013218].
MYC interacts with NEK11 (IntAct/BioGRID) [PMID 21988832]; NEK7 (BioGRID) [PMID 29467282]; NEK9 (IntAct/BioGRID) [PMID 17314511, 29467282]; NELFA (BioGRID) [PMID 30415952]; NELFE (BioGRID) [PMID 36424410]; NENF (BioGRID) [PMID 36424410]; NEPRO (BioGRID) [PMID 36424410]; NES (BioGRID) [PMID 29467282, 35013218, 36424410]; NEU1 (BioGRID) [PMID 35013218]; NEUROG1 (BioGRID) [PMID 29467282]; NEXN (BioGRID) [PMID 29467282, 35013218]; NF1 (BioGRID) [PMID 29467282]; NF2 (BioGRID) [PMID 28205554]; NFAT5 (BIND) [PMID 12808131]; NFATC1 (BioGRID) [PMID 35013218]; NFATC2 (BIND) [PMID 15897878]; NFE2L1 (BioGRID) [PMID 30415952]; NFE2L2 (BioGRID) [PMID 20232342, 22942279]; NFIA (BioGRID) [PMID 35013218]; NFIC (BioGRID) [PMID 28205554, 36424410]; NFIL3 (IntAct) [PMID 21150319]; NFKB1 (BioGRID) [PMID 33024116]; NFKB2 (BioGRID) [PMID 29467282, 36424410]; NFKBIB (BIND) [PMID 12808131]; NFRKB (BioGRID) [PMID 30415952].
MYC interacts with NFS1 (BIND) [PMID 12808131]; NFXL1 (BioGRID) [PMID 29467282]; NFYB (BIND/BioGRID/HPRD) [PMID 11282029]; NFYC (BIND/BioGRID/HPRD) [PMID 10446203, 11282029, 36424410]; NGB (BIND) [PMID 12808131]; NGDN (BioGRID) [PMID 29467282, 35013218, 36424410]; NGRN (BioGRID) [PMID 35013218]; NHP2 (BioGRID) [PMID 29467282, 35013218]; NIFK (BioGRID) [PMID 29467282, 35013218, 36424410]; NIP7 (BioGRID) [PMID 36424410]; NIPAL4 (BioGRID) [PMID 35013218]; NIPBL (BioGRID) [PMID 29467282]; NIPSNAP1 (BioGRID) [PMID 29467282]; NKAP (BioGRID) [PMID 35013218]; NKAPD1 (BioGRID) [PMID 35013218]; NKRF (BioGRID) [PMID 29467282, 35013218, 36424410]; NKX2-5 (IntAct) [PMID 35044719]; NLE1 (BioGRID) [PMID 29467282, 36424410]; NLRX1 (IntAct/BioGRID) [PMID 21150319]; NMD3 (BioGRID) [PMID 29467282, 36424410]; NME1 (BIND/BioGRID) [PMID 12808131, 32140074, 35013218]; NME7 (BIND/BioGRID) [PMID 12808131, 29467282]; NMI (BIND/IntAct/BioGRID/HPRD) [PMID 8668343, 9781816, 10597290, 11916966]; NMNAT1 (IntAct) [PMID 27107014]; NNAT (BIND) [PMID 12808131].
MYC interacts with NOB1 (BioGRID) [PMID 29467282]; NOC2L (IntAct/BioGRID) [PMID 17353931, 29467282, 36424410]; NOC3L (BioGRID) [PMID 29467282, 30415952, 36424410]; NOC4L (BioGRID) [PMID 35013218, 36424410]; NOG (BIND) [PMID 12808131]; NOL10 (BioGRID) [PMID 29467282, 36424410]; NOL11 (IntAct/BioGRID) [PMID 17353931, 29467282, 30415952, 36424410]; NOL12 (BioGRID) [PMID 35013218]; NOL6 (BioGRID) [PMID 29467282, 35013218, 36424410]; NOL7 (BIND/BioGRID) [PMID 12808131, 35013218, 36424410]; NOL8 (BioGRID) [PMID 36424410]; NOL9 (IntAct/BioGRID) [PMID 17353931, 29467282, 30415952, 36424410]; NOLC1 (BioGRID) [PMID 29467282, 35013218, 36424410]; NOMO2 (IntAct/BioGRID) [PMID 21150319, 30415952]; NONO (IntAct/BioGRID) [PMID 17314511, 17967896, 21150319, 29467282, 35013218, 36424410]; NOP10 (BioGRID) [PMID 35013218]; NOP14 (BioGRID) [PMID 29467282, 35013218, 36424410]; NOP16 (IntAct/BioGRID) [PMID 35013218, 35140242, 36424410]; NOP2 (BioGRID) [PMID 29467282, 35013218, 36424410]; NOP53 (BioGRID) [PMID 30415952, 35013218, 36424410]; NOP56 (IntAct/BioGRID) [PMID 17314511, 17353931, 29467282, 30415952, 35013218, 36424410]; NOP58 (BioGRID) [PMID 29467282, 30415952, 35013218, 36424410]; NOSIP (BioGRID) [PMID 35013218, 36424410]; NOTCH3 (BioGRID) [PMID 25356737]; NPAT (BioGRID) [PMID 30415952].
MYC interacts with NPC1L1 (IntAct) [PMID 21150319]; NPEPPS (BioGRID) [PMID 29467282]; NPM1 (BIND/DIP/BioGRID) [PMID 15944709, 20208519, 29467282, 32140074, 35013218, 36424410]; NPM3 (BioGRID) [PMID 29467282, 36424410]; NPR1 (IntAct) [PMID 21150319]; NPRL2 (BIND) [PMID 12808131]; NPTX2 (IntAct) [PMID 21150319]; NR0B1 (BioGRID) [PMID 36424410]; NR1D1 (BIND) [PMID 12808131]; NR2C1 (BioGRID) [PMID 30415952]; NR6A1 (BIND) [PMID 12808131]; NRAS (BioGRID) [PMID 36424410]; NRDC (IntAct) [PMID 21150319]; NRXN3 (IntAct/BioGRID) [PMID 21150319]; NSA2 (BioGRID) [PMID 29467282, 35013218, 36424410]; NSD3 (BioGRID) [PMID 28205554, 31638140]; NSFL1C (BioGRID) [PMID 29467282]; NSMCE2 (BioGRID) [PMID 36424410]; NSRP1 (BioGRID) [PMID 36424410]; NSUN2 (BioGRID) [PMID 29467282, 30415952, 35013218, 36424410]; NSUN5 (BioGRID) [PMID 29467282, 36424410]; NT5DC1 (BioGRID) [PMID 29467282]; NT5E (BioGRID) [PMID 35013218]; NTPCR (BioGRID) [PMID 35013218]; NTS (BIND) [PMID 12857727].
MYC interacts with NUBP1 (BIND) [PMID 12808131]; NUBP2 (BIND) [PMID 12808131]; NUCB1 (BioGRID) [PMID 21988832]; NUDCD1 (BioGRID) [PMID 36424410]; NUDT21 (BioGRID) [PMID 35013218, 36424410]; NUDT6 (BIND) [PMID 12808131]; NUFIP1 (BIND) [PMID 12808131]; NUFIP2 (BioGRID) [PMID 35013218, 36424410]; NUMA1 (BioGRID) [PMID 29467282, 35013218, 36424410]; NUP107 (BioGRID) [PMID 29467282]; NUP133 (IntAct/BioGRID) [PMID 17314511, 17353931, 29467282]; NUP153 (BIND/IntAct/BioGRID) [PMID 12808131, 17314511, 36424410]; NUP155 (BioGRID) [PMID 29467282]; NUP160 (BioGRID) [PMID 29467282]; NUP188 (IntAct) [PMID 17353931]; NUP205 (IntAct/BioGRID) [PMID 17353931, 29467282, 36424410]; NUP214 (BioGRID) [PMID 29467282]; NUP50 (BioGRID) [PMID 30415952, 35013218]; NUP54 (BIND/BioGRID) [PMID 12808131, 36424410]; NUP62 (BIND/BioGRID) [PMID 12808131, 35013218]; NUP88 (BIND/BioGRID) [PMID 12808131, 35013218]; NUP93 (IntAct/BioGRID) [PMID 17353931, 21150319, 29467282]; NUP98 (BIND/IntAct) [PMID 15856024, 21150319]; NUSAP1 (BioGRID) [PMID 35013218, 36424410]; NVL (BioGRID) [PMID 30415952, 35013218].
MYC interacts with NXF1 (BioGRID) [PMID 29467282, 30415952, 36424410]; NXT1 (BIND) [PMID 12808131]; OAS3 (BioGRID) [PMID 29467282]; OAT (IntAct/BioGRID) [PMID 17314511]; OAZ1 (BIND/BioGRID) [PMID 12808131, 29445227]; OAZ2 (BioGRID) [PMID 29445227]; OBSCN (IntAct) [PMID 21150319]; OCIAD1 (BIND) [PMID 12808131]; OCIAD2 (BioGRID) [PMID 36424410]; OCRL (BioGRID) [PMID 29467282]; OFD1 (BioGRID) [PMID 35013218]; OGA (BIND/BioGRID) [PMID 12808131, 30415952]; OGFR (BioGRID) [PMID 36424410]; OGT (IntAct/BioGRID) [PMID 30415952, 35140242]; OPA1 (IntAct/BioGRID) [PMID 17353931, 21150319]; OPHN1 (IntAct) [PMID 21150319]; ORC1 (BioGRID) [PMID 29467282, 36424410]; ORC2 (BIND) [PMID 15910003]; ORC3 (BioGRID) [PMID 36424410]; ORMDL1 (BIND) [PMID 12808131]; OSGEPL1 (BIND) [PMID 15780936]; OSMR (BIND) [PMID 12808131]; OSTM1 (BIND) [PMID 15856024]; OTUB1 (BioGRID) [PMID 35296795, 36424410]; OTUB2 (BioGRID) [PMID 35217790].
MYC interacts with OTUD4 (IntAct) [PMID 21150319]; OTUD6A (BioGRID) [PMID 35217790]; OTUD7B (BioGRID) [PMID 35217790]; OXCT1 (BioGRID) [PMID 29467282]; P3H1 (BIND/IntAct/BioGRID) [PMID 12808131, 21150319, 35013218]; P4HA1 (IntAct/BioGRID) [PMID 17314511]; P4HA2 (BIND) [PMID 15944709]; P4HB (BioGRID) [PMID 29467282, 35013218, 36424410]; PA2G4 (BIND/BioGRID) [PMID 12808131, 29467282]; PABIR2 (IntAct) [PMID 21150319]; PABPC1 (BioGRID) [PMID 29467282, 35013218]; PABPC4 (BioGRID) [PMID 35013218]; PABPN1 (BioGRID) [PMID 29467282, 35013218, 36424410]; PACSIN1 (IntAct/BioGRID) [PMID 26496610]; PADI2 (IntAct) [PMID 21150319]; PAF1 (BioGRID) [PMID 30415952, 36424410]; PAFAH1B1 (BioGRID) [PMID 29467282]; PAGR1 (BioGRID) [PMID 35013218]; PAICS (IntAct/BioGRID) [PMID 27107014, 29467282, 36424410]; PAIP1 (BioGRID) [PMID 35013218]; PAIP2 (BioGRID) [PMID 35013218]; PAK1IP1 (BioGRID) [PMID 35013218, 36424410]; PAK2 (BIND/BioGRID) [PMID 14749374, 16081735]; PAK4 (BIND) [PMID 12808131]; PALD1 (IntAct) [PMID 21150319].
MYC interacts with PALLD (BioGRID) [PMID 29467282]; PALM2AKAP2 (BioGRID) [PMID 35013218]; PALS1 (BioGRID) [PMID 35013218]; PALS2 (BIND) [PMID 12808131]; PAM16 (BioGRID) [PMID 35013218]; PAPOLG (BioGRID) [PMID 36424410]; PAPSS2 (BioGRID) [PMID 29467282]; PARD3 (BioGRID) [PMID 29467282]; PARG (BIND) [PMID 12808131]; PARK7 (BioGRID) [PMID 29467282]; PARN (BioGRID) [PMID 36424410]; PARP1 (IntAct/BioGRID) [PMID 29467282, 34591642, 35013218, 36424410]; PARP10 (BIND/BioGRID/HPRD) [PMID 15674325, 22992334]; PARP12 (BioGRID) [PMID 29467282]; PARP2 (BIND/BioGRID) [PMID 12808131, 36424410]; PARP3 (BIND) [PMID 12808131]; PAWR (BioGRID) [PMID 35013218]; PAX5 (BioGRID) [PMID 21150319]; PAXBP1 (BioGRID) [PMID 35013218]; PBK (BIND) [PMID 15856024]; PBRM1 (IntAct/BioGRID) [PMID 35140242]; PBX3 (BioGRID) [PMID 35013218]; PC (BIND/BioGRID) [PMID 15856024, 36424410]; PCBP1 (BIND/IntAct/BioGRID) [PMID 15780936, 17314511, 29467282, 36424410]; PCBP2 (IntAct/BioGRID) [PMID 21150319, 35013218, 36424410].
MYC interacts with PCBP3 (BioGRID) [PMID 35013218]; PCCA (BIND/BioGRID) [PMID 15944709, 36424410]; PCCB (BioGRID) [PMID 36424410]; PCDHGA7 (BIND/BioGRID) [PMID 15944709, 35013218]; PCF11 (BIND) [PMID 12808131]; PCGF1 (BioGRID) [PMID 30415952]; PCGF6 (IntAct/BioGRID) [PMID 29467282, 30415952, 35140242, 35933409]; PCID2 (BioGRID) [PMID 29467282, 35013218]; PCK2 (BioGRID) [PMID 29467282]; PCM1 (BIND) [PMID 12808131]; PCMT1 (BIND/BioGRID) [PMID 12808131, 29467282, 35013218, 36424410]; PCNA (BIND/BioGRID) [PMID 12808131, 29467282, 35013218, 36424410]; PCNP (BIND/BioGRID) [PMID 12808131, 30415952, 35013218]; PCYT1A (BIND) [PMID 12808131]; PDCD10 (BIND) [PMID 12808131]; PDCD11 (IntAct/BioGRID) [PMID 17353931, 29467282, 30415952, 35013218, 36424410]; PDCD2 (BioGRID) [PMID 29467282]; PDCD6 (IntAct/BioGRID) [PMID 26496610, 35013218]; PDCD6IP (BioGRID) [PMID 29467282, 36424410]; PDE10A (BIND) [PMID 15856024]; PDE12 (BioGRID) [PMID 29467282]; PDE4C (BIND) [PMID 12808131]; PDE6D (BIND) [PMID 12808131]; PDGFRA (BioGRID) [PMID 28205554, 36424410]; PDHA1 (BioGRID) [PMID 29467282, 36424410].
MYC interacts with PDHA2 (IntAct) [PMID 21150319]; PDHB (BioGRID) [PMID 29467282, 36424410]; PDIA3 (BioGRID) [PMID 29467282, 36424410]; PDIA5 (BIND) [PMID 12808131]; PDIA6 (BioGRID) [PMID 29467282, 36424410]; PDK1 (BIND) [PMID 12808131]; PDK2 (BIND) [PMID 12808131]; PDK3 (BIND) [PMID 12808131]; PDLIM1 (BioGRID) [PMID 35013218]; PDLIM2 (BIND) [PMID 12808131]; PDLIM4 (BIND/IntAct/BioGRID) [PMID 15944709, 21150319, 35013218]; PDLIM7 (IntAct/BioGRID) [PMID 21150319, 29467282, 35013218, 36424410]; PDS5A (IntAct/BioGRID) [PMID 17353931, 29467282]; PDS5B (IntAct/BioGRID) [PMID 17353931, 21150319, 29467282]; PDSS1 (BIND) [PMID 12808131]; PDZD11 (BioGRID) [PMID 35013218]; PDZD2 (IntAct/BioGRID) [PMID 21150319]; PDZD8 (BioGRID) [PMID 36424410]; PELO (IntAct/BioGRID) [PMID 17314511, 29467282]; PELP1 (BioGRID) [PMID 36424410]; PENK (BIND) [PMID 12808131, 15856024]; PER1 (BIND) [PMID 12808131]; PES1 (BioGRID) [PMID 29467282, 30415952, 35013218, 36424410]; PEX11B (BIND) [PMID 12808131]; PEX16 (BIND) [PMID 12808131].
MYC interacts with PEX3 (BIND) [PMID 12808131]; PEX6 (BIND) [PMID 12808131]; PFAS (BioGRID) [PMID 29467282]; PFDN2 (IntAct/BioGRID) [PMID 21150319, 35013218]; PFDN4 (IntAct/BioGRID) [PMID 35140242]; PFDN5 (BIND/IntAct/DIP/BioGRID/HPRD) [PMID 9792694, 11567024, 11585818, 11844794, 12857727, 17728244 and 1 more]; PFDN6 (BioGRID) [PMID 35013218]; PFKFB4 (BIND) [PMID 12808131]; PFKL (BioGRID) [PMID 29467282]; PFKM (BioGRID) [PMID 29467282]; PFKP (BioGRID) [PMID 29467282, 35013218]; PFN1 (BIND/BioGRID) [PMID 12808131, 29467282, 35013218, 36424410]; PGAM5 (BioGRID) [PMID 29467282, 35013218, 36424410]; PGAP1 (IntAct) [PMID 17353931]; PGD (IntAct/BioGRID) [PMID 21150319, 29467282]; PGK1 (BioGRID) [PMID 29467282]; PGP (BioGRID) [PMID 29467282]; PHAX (BioGRID) [PMID 35013218]; PHB1 (IntAct/BioGRID) [PMID 29467282, 35140242, 36424410]; PHB2 (BIND/IntAct/BioGRID) [PMID 12808131, 29467282, 35140242, 36424410]; PHC2 (BioGRID) [PMID 36424410]; PHF12 (IntAct/BioGRID) [PMID 35140242]; PHF14 (BioGRID) [PMID 36424410]; PHF20 (IntAct) [PMID 21150319]; PHF21A (BioGRID) [PMID 30415952].
MYC interacts with PHF3 (BioGRID) [PMID 35013218, 36424410]; PHF5A (BioGRID) [PMID 35013218]; PHF6 (IntAct/BioGRID) [PMID 21150319, 29467282, 35013218, 36424410]; PHF8 (BioGRID) [PMID 29467282]; PHGDH (BioGRID) [PMID 29467282, 35013218, 36424410]; PHIP (BioGRID) [PMID 29467282]; PHLDB1 (BioGRID) [PMID 29467282]; PHLDB2 (IntAct/BioGRID) [PMID 21150319, 29467282]; PHLDB3 (BioGRID) [PMID 29467282]; PI15 (BioGRID) [PMID 35013218]; PI4KA (BioGRID) [PMID 29467282]; PIAS1 (BIND) [PMID 12808131]; PIAS2 (IntAct/BioGRID) [PMID 17418410, 17471507, 30415952]; PIAS4 (BioGRID) [PMID 36424410]; PIGF (BIND) [PMID 12808131]; PIGP (BIND) [PMID 12808131]; PIK3AP1 (BioGRID) [PMID 35013218]; PIK3C2A (BioGRID) [PMID 29467282]; PIK3CA (BioGRID) [PMID 28205554]; PIK3R4 (BioGRID) [PMID 29467282]; PIM1 (BioGRID) [PMID 17643117, 28620180]; PIN1 (IntAct/DIP/BioGRID) [PMID 15048125, 19131971, 26655473, 29467282]; PINX1 (BioGRID) [PMID 35013218, 36424410]; PIP (BioGRID) [PMID 29467282, 35013218, 36424410]; PIP4K2A (BioGRID) [PMID 29467282].
MYC interacts with PIP4K2C (BioGRID) [PMID 29467282]; PITX2 (IntAct) [PMID 21150319]; PKHD1 (BioGRID) [PMID 29467282]; PKM (BIND/IntAct/BioGRID) [PMID 12808131, 21150319, 29467282, 35013218, 36424410]; PKN2 (BIND/BioGRID) [PMID 12808131, 29467282]; PKP1 (IntAct/BioGRID) [PMID 25609649, 29467282]; PKP2 (BioGRID) [PMID 29467282]; PKP4 (BioGRID) [PMID 29467282]; PLA2G15 (BIND) [PMID 12808131]; PLA2G4A (IntAct) [PMID 21150319]; PLA2G4B (BIND) [PMID 12808131]; PLA2G6 (BIND) [PMID 12808131]; PLAA (BioGRID) [PMID 29467282]; PLAGL2 (BIND) [PMID 12808131]; PLAT (BioGRID) [PMID 35013218]; PLAU (IntAct/BioGRID) [PMID 21988832, 35013218]; PLAUR (BioGRID) [PMID 35013218]; PLCD3 (BioGRID) [PMID 29467282]; PLCG1 (BioGRID) [PMID 29467282]; PLCG2 (BioGRID) [PMID 29467282]; PLD3 (BioGRID) [PMID 35013218]; PLEC (BioGRID) [PMID 29467282, 35013218, 36424410]; PLEK2 (BioGRID) [PMID 29467282, 36002342]; PLEKHA5 (BioGRID) [PMID 29467282]; PLEKHA6 (BioGRID) [PMID 35013218].
MYC interacts with PLEKHB1 (BIND) [PMID 15856024]; PLEKHG3 (BioGRID) [PMID 29467282, 35013218]; PLEKHG4 (BioGRID) [PMID 29467282]; PLEKHH1 (IntAct) [PMID 21150319]; PLEKHH2 (BioGRID) [PMID 35013218]; PLIN3 (IntAct/BioGRID) [PMID 26496610]; PLK1 (IntAct/BioGRID) [PMID 17314511, 27773673, 29467282, 30415952, 33494392, 36424410]; PLOD1 (BioGRID) [PMID 29467282, 35013218, 36424410]; PLOD2 (IntAct) [PMID 21150319]; PLOD3 (BIND/IntAct/BioGRID) [PMID 12808131, 17314511]; PLRG1 (BioGRID) [PMID 29467282, 35013218, 36424410]; PMAIP1 (BIND) [PMID 15856024]; PML (BIND/IntAct/BioGRID/HPRD) [PMID 15735755, 17146439, 21150319, 30415952, 32592588, 36424410]; PMM2 (BIND/BioGRID) [PMID 12808131, 29467282]; PMPCB (BIND/BioGRID) [PMID 12808131, 29467282]; PMVK (BIND) [PMID 12808131]; PNMA1 (BIND) [PMID 12808131]; PNN (BioGRID) [PMID 29467282, 30415952, 35013218]; PNO1 (BIND/IntAct/BioGRID) [PMID 12808131, 26496610, 29467282, 36424410]; PNP (BioGRID) [PMID 29467282]; PNPLA6 (BioGRID) [PMID 29467282]; POGZ (BioGRID) [PMID 29467282, 30415952]; POLA1 (BioGRID) [PMID 29467282]; POLD1 (IntAct/BioGRID) [PMID 17314511, 29467282, 36424410]; POLD2 (BioGRID) [PMID 29467282].
MYC interacts with POLD3 (BioGRID) [PMID 29467282]; POLD4 (BIND) [PMID 12808131]; POLDIP3 (BioGRID) [PMID 29467282, 30415952, 35013218]; POLE (IntAct/BioGRID) [PMID 17314511, 17353931, 29467282]; POLG (IntAct) [PMID 21150319]; POLH (BIND) [PMID 12808131]; POLR1A (BioGRID) [PMID 29467282]; POLR1B (BIND/BioGRID) [PMID 12808131, 29467282]; POLR1C (BIND/BioGRID) [PMID 12808131, 29467282, 36424410]; POLR1D (BIND/BioGRID) [PMID 12808131, 29467282, 35013218]; POLR1E (BioGRID) [PMID 29467282, 35013218, 36424410]; POLR1F (BioGRID) [PMID 29467282, 36424410]; POLR1G (BioGRID) [PMID 29467282, 35013218, 36424410]; POLR1H (BIND) [PMID 12808131]; POLR2A (BIND/IntAct/BioGRID) [PMID 15808510, 15899964, 17314511, 23079660, 29467282, 36424410]; POLR2B (IntAct/BioGRID) [PMID 17314511, 17353931, 29467282]; POLR2C (BioGRID) [PMID 29467282]; POLR2D (BioGRID) [PMID 35013218]; POLR2E (BioGRID) [PMID 29467282, 35013218]; POLR2F (BioGRID) [PMID 35013218]; POLR2H (BioGRID) [PMID 29467282, 35013218]; POLR2I (BioGRID) [PMID 35013218]; POLR2J (BioGRID) [PMID 35013218]; POLR2K (BIND/BioGRID) [PMID 12808131, 35013218]; POLR2L (BioGRID) [PMID 35013218].
MYC interacts with POLR2M (BioGRID) [PMID 35013218]; POLR3A (BIND/IntAct/BioGRID) [PMID 12808131, 21150319, 29467282]; POLR3B (BioGRID) [PMID 29467282]; POLR3C (BioGRID) [PMID 30415952]; POLR3D (BioGRID) [PMID 35013218]; POLR3G (BIND) [PMID 12808131]; POLR3K (BIND) [PMID 12808131]; POLRMT (BioGRID) [PMID 29467282]; POMT2 (BIND) [PMID 12808131]; POP1 (BioGRID) [PMID 29467282, 35013218, 36424410]; POP4 (IntAct/BioGRID) [PMID 21150319, 36424410]; POTEJ (BioGRID) [PMID 35013218]; POU2F1 (BIND) [PMID 12808131]; POU4F2 (BIND) [PMID 12808131]; POU4F3 (BIND) [PMID 15944709]; POU5F1 (DIP/BioGRID) [PMID 24048479, 31534970]; PPA1 (BIND/BioGRID) [PMID 12808131, 29467282, 35013218, 36424410]; PPA2 (IntAct/BioGRID) [PMID 21150319, 35013218]; PPAN (BioGRID) [PMID 35013218, 36424410]; PPHLN1 (BioGRID) [PMID 36424410]; PPIA (BIND/BioGRID) [PMID 12808131, 29467282, 36424410]; PPIB (BioGRID) [PMID 29467282, 35013218]; PPIE (BioGRID) [PMID 35013218]; PPIG (BioGRID) [PMID 35013218]; PPIH (BioGRID) [PMID 29467282, 30415952, 35013218].
MYC interacts with PPIL1 (BIND/BioGRID) [PMID 15780936, 35013218]; PPIL2 (BioGRID) [PMID 30415952, 36424410]; PPIL3 (BioGRID) [PMID 30415952]; PPIL4 (BioGRID) [PMID 29467282, 36424410]; PPIP5K2 (IntAct) [PMID 21150319]; PPM1F (BioGRID) [PMID 29467282]; PPM1G (BioGRID) [PMID 36424410]; PPME1 (BIND) [PMID 12808131]; PPP1CA (IntAct/BioGRID) [PMID 17314511, 29467282, 35013218]; PPP1CB (BIND/BioGRID) [PMID 12808131, 29467282, 35013218]; PPP1CC (BioGRID) [PMID 29467282, 30415952, 35013218, 36424410]; PPP1R10 (BioGRID) [PMID 36424410]; PPP1R12A (BIND/BioGRID) [PMID 12808131, 35013218]; PPP1R14A (BioGRID) [PMID 35013218]; PPP1R15A (IntAct) [PMID 20195357]; PPP1R18 (BioGRID) [PMID 35013218]; PPP1R2 (IntAct) [PMID 20195357]; PPP1R37 (BioGRID) [PMID 29467282]; PPP1R3D (BIND) [PMID 12808131]; PPP1R7 (BIND) [PMID 12808131]; PPP1R9B (BioGRID) [PMID 35013218]; PPP2CA (BIND/IntAct/BioGRID) [PMID 12808131, 17632056, 19131971, 25438055]; PPP2R1A (BioGRID) [PMID 29467282, 35013218]; PPP2R1B (BIND) [PMID 12808131]; PPP2R3B (IntAct) [PMID 21150319].
MYC interacts with PPP2R5A (IntAct/BioGRID) [PMID 19131971, 29467282]; PPP2R5D (BioGRID) [PMID 35013218]; PPP3CA (BIND) [PMID 12808131]; PPP3CB (BioGRID) [PMID 30415952]; PPP5C (BIND) [PMID 12808131]; PPP6C (BIND/IntAct/BioGRID) [PMID 12808131, 17314511, 29467282]; PPT1 (IntAct/BioGRID) [PMID 17314511]; PPT2 (BIND) [PMID 12808131]; PQBP1 (BioGRID) [PMID 35013218]; PRC1 (BIND/BioGRID) [PMID 12808131, 35013218, 36424410]; PRCP (BIND) [PMID 15856024]; PRDX1 (IntAct/BioGRID/HPRD) [PMID 12196529, 21988832, 29467282, 35013218, 36424410]; PRDX2 (BioGRID) [PMID 29467282, 35013218, 36424410]; PRDX3 (BioGRID) [PMID 35013218, 36424410]; PRDX4 (BioGRID) [PMID 35013218]; PRDX5 (BIND) [PMID 12808131]; PRDX6 (BioGRID) [PMID 35013218, 36424410]; PREP (BIND) [PMID 12808131]; PREX2 (IntAct) [PMID 21150319]; PRG4 (IntAct) [PMID 21150319]; PRICKLE4 (BIND) [PMID 15856024]; PRIM2 (BioGRID) [PMID 29467282, 35013218]; PRKAB1 (BIND) [PMID 12808131]; PRKAB2 (BIND) [PMID 12808131]; PRKAR1B (IntAct) [PMID 21150319].
MYC interacts with PRKCA (BioGRID) [PMID 29467282]; PRKCD (BIND/BioGRID) [PMID 12805378, 29467282]; PRKCSH (BIND) [PMID 12808131]; PRKDC (BIND/IntAct/BioGRID) [PMID 12808131, 17314511, 29467282, 35013218, 36424410]; PRKRA (BIND/BioGRID) [PMID 12808131, 29467282, 35013218]; PRM2 (BioGRID) [PMID 35013218]; PRMT1 (BioGRID) [PMID 29467282, 36424410]; PRMT3 (BioGRID) [PMID 29467282]; PRMT5 (BIND) [PMID 12808131]; PRNP (BioGRID) [PMID 35013218]; PROCR (BioGRID) [PMID 35013218]; PRPF19 (BioGRID) [PMID 29467282, 30415952, 35013218, 36424410]; PRPF3 (BioGRID) [PMID 29467282, 30415952, 35013218]; PRPF31 (BioGRID) [PMID 29467282, 36424410]; PRPF38A (BioGRID) [PMID 29467282, 30415952]; PRPF39 (BioGRID) [PMID 35013218]; PRPF4 (BioGRID) [PMID 30415952]; PRPF40A (IntAct/BioGRID) [PMID 32814053, 35013218, 36424410]; PRPF6 (IntAct/BioGRID) [PMID 17314511, 17353931, 21150319, 29467282, 35013218, 36424410]; PRPF8 (IntAct/BioGRID) [PMID 17353931, 29467282, 30415952, 35013218, 36424410]; PRPH (BioGRID) [PMID 35013218]; PRPS1 (BioGRID) [PMID 35013218]; PRPS2 (BIND) [PMID 12808131]; PRPSAP1 (BIND) [PMID 12808131]; PRR11 (IntAct/BioGRID) [PMID 21150319, 29467282].
MYC interacts with PRR14L (BioGRID) [PMID 29467282]; PRR20C (BIND) [PMID 15944709]; PRR20E (BIND) [PMID 15944709]; PRR3 (BIND/BioGRID) [PMID 12808131, 35013218]; PRRC2A (IntAct/BioGRID) [PMID 21150319, 35013218]; PRRC2B (BioGRID) [PMID 35013218]; PRRC2C (BioGRID) [PMID 35013218]; PRRG4 (BIND) [PMID 12808131]; PRRX1 (BioGRID) [PMID 35013218]; PRSS1 (BioGRID) [PMID 35013218]; PRSS3 (BioGRID) [PMID 35013218]; PRSS35 (BioGRID) [PMID 35013218]; PRSS56 (BioGRID) [PMID 36424410]; PSAP (BioGRID) [PMID 35013218]; PSAT1 (BIND) [PMID 12808131]; PSCA (BIND) [PMID 15856024]; PSIP1 (BioGRID) [PMID 35013218]; PSMA1 (BIND/IntAct/BioGRID) [PMID 12808131, 17314511, 26496610, 29467282, 36424410, 36708875]; PSMA2 (IntAct/BioGRID) [PMID 17314511, 29467282]; PSMA3 (IntAct/BioGRID) [PMID 17314511, 21150319, 29467282]; PSMA4 (IntAct/BioGRID) [PMID 17314511, 29467282]; PSMA5 (BIND/IntAct/BioGRID) [PMID 12808131, 17314511, 29467282, 36424410]; PSMA6 (BioGRID) [PMID 29467282]; PSMA7 (IntAct/BioGRID) [PMID 17314511, 29467282]; PSMB1 (BIND/IntAct/BioGRID) [PMID 12808131, 17314511, 29467282].
MYC interacts with PSMB2 (BioGRID) [PMID 29467282]; PSMB3 (IntAct/BioGRID) [PMID 17314511, 29467282]; PSMB4 (IntAct/BioGRID) [PMID 17314511, 29467282]; PSMB5 (BIND/IntAct/BioGRID) [PMID 12808131, 17314511, 29467282]; PSMB6 (BioGRID) [PMID 29467282]; PSMB7 (BIND) [PMID 12808131]; PSMC1 (IntAct/BioGRID) [PMID 17314511, 21150319, 29467282, 35013218, 36708875]; PSMC2 (IntAct/BioGRID) [PMID 17314511, 29467282, 36424410, 36708875]; PSMC3 (IntAct/BioGRID) [PMID 17314511, 21988832, 29467282, 36424410]; PSMC3IP (BioGRID) [PMID 30415952]; PSMC4 (BIND/IntAct/BioGRID) [PMID 12808131, 17314511, 29467282, 36424410]; PSMC5 (BIND/BioGRID) [PMID 12808131, 12963825, 29467282, 35013218, 36424410]; PSMC6 (IntAct/BioGRID) [PMID 17314511, 29467282, 36424410]; PSMD1 (BioGRID) [PMID 29467282]; PSMD10 (BIND/BioGRID) [PMID 12808131, 29467282, 35013218]; PSMD11 (BioGRID) [PMID 29467282]; PSMD13 (BioGRID) [PMID 29467282]; PSMD14 (BIND) [PMID 12808131]; PSMD2 (IntAct/BioGRID) [PMID 17314511, 21150319, 29467282, 36424410]; PSMD3 (BIND/IntAct/BioGRID) [PMID 12808131, 17314511, 29467282, 35013218, 36424410]; PSMD4 (IntAct/BioGRID) [PMID 17314511, 29467282, 36424410]; PSMD5 (BIND/BioGRID) [PMID 12808131, 29467282]; PSMD7 (BIND/BioGRID) [PMID 12808131, 29467282, 35013218]; PSMD8 (BIND) [PMID 12808131]; PSME1 (BioGRID) [PMID 35013218].
MYC interacts with PSME3 (BIND/BioGRID) [PMID 12808131, 29467282]; PSME4 (IntAct/BioGRID) [PMID 17314511, 29467282]; PSMG1 (BIND) [PMID 12808131]; PSMG2 (BIND) [PMID 15856024]; PSPC1 (BioGRID) [PMID 35013218]; PSPN (BioGRID) [PMID 35013218]; PTBP1 (IntAct/BioGRID) [PMID 21150319, 29467282, 35013218, 36424410, 36635500]; PTCD1 (BioGRID) [PMID 35013218]; PTCD3 (BioGRID) [PMID 29467282, 35013218, 36424410]; PTDSS1 (BIND) [PMID 12808131]; PTEN (BioGRID) [PMID 28205554]; PTGER3 (BIND) [PMID 12808131]; PTGES2 (IntAct/BioGRID) [PMID 17314511]; PTGES3 (BIND) [PMID 12808131]; PTGES3L-AARSD1 (BioGRID) [PMID 29467282]; PTGS2 (BioGRID) [PMID 36424410]; PTH (BioGRID) [PMID 35013218]; PTH2R (BIND) [PMID 12808131]; PTK2 (BioGRID) [PMID 29467282]; PTK6 (BioGRID) [PMID 35013218]; PTOV1 (BIND/BioGRID) [PMID 12808131, 36424410]; PTP4A1 (BIND) [PMID 12808131]; PTPA (BIND) [PMID 12808131]; PTPMT1 (IntAct) [PMID 34591642]; PTPN1 (BIND/BioGRID) [PMID 12808131, 36424410].
MYC interacts with PTPN12 (BioGRID) [PMID 29467282]; PTPN14 (IntAct/BioGRID) [PMID 17070091, 17314511, 21150319, 29467282]; PTPN23 (BioGRID) [PMID 29467282]; PTPN4 (BIND) [PMID 15780936]; PTPN6 (BIND) [PMID 12808131]; PTPRD (BioGRID) [PMID 35013218]; PTPRF (BIND) [PMID 12808131]; PTRH1 (BioGRID) [PMID 35013218]; PUDP (BIND) [PMID 12808131]; PUF60 (BioGRID) [PMID 35013218]; PUM1 (BioGRID) [PMID 29467282]; PUM2 (BioGRID) [PMID 35013218]; PUM3 (BioGRID) [PMID 29467282, 35013218, 36424410]; PURA (BioGRID) [PMID 35013218]; PURB (BioGRID) [PMID 35013218]; PUS1 (BioGRID) [PMID 35013218]; PVALB (BioGRID) [PMID 35013218]; PVR (BioGRID) [PMID 35013218]; PVT1 (BIND) [PMID 15856024]; PWP1 (BIND/BioGRID) [PMID 12808131, 35013218]; PWP2 (BioGRID) [PMID 30415952, 36424410]; PWWP3A (BioGRID) [PMID 36424410]; PYCARD (BIND) [PMID 12808131]; PYCR1 (BIND/BioGRID) [PMID 12808131, 29467282, 36424410]; PYCR2 (BIND/BioGRID) [PMID 12808131, 29467282].
MYC interacts with PYCR3 (BioGRID) [PMID 29467282, 36708875]; PYGB (BioGRID) [PMID 29467282, 35013218]; PYGL (BioGRID) [PMID 29467282]; PYGM (BIND) [PMID 15856024]; PYM1 (BioGRID) [PMID 35013218]; QARS1 (BioGRID) [PMID 29467282, 35013218, 36424410]; QKI (BioGRID) [PMID 35013218]; QNG1 (BioGRID) [PMID 29467282]; QPCT (BIND) [PMID 12808131]; QPCTL (IntAct/BioGRID) [PMID 21150319]; R3HDM1 (BioGRID) [PMID 35013218]; RAB10 (BioGRID) [PMID 35013218, 36424410]; RAB11A (BIND) [PMID 12808131]; RAB11FIP5 (IntAct/BioGRID) [PMID 21150319]; RAB13 (BioGRID) [PMID 29467282]; RAB14 (BioGRID) [PMID 36424410]; RAB18 (BioGRID) [PMID 36424410]; RAB1A (BIND/BioGRID) [PMID 12808131, 36424410]; RAB1B (BioGRID) [PMID 36424410]; RAB29 (IntAct/BioGRID) [PMID 34591642, 36424410]; RAB34 (BioGRID) [PMID 29467282]; RAB35 (BIND) [PMID 12808131]; RAB3A (BIND) [PMID 12808131]; RAB3GAP1 (BioGRID) [PMID 29467282]; RAB3GAP2 (BIND) [PMID 12808131].